phosphatidic acid metabolic process
Bos taurus, Gene Ontology annotations

The chemical reactions and pathways involving phosphatidic acid, any derivative of glycerol phosphate in which both the remaining hydroxyl groups of the glycerol moiety are esterified with fatty acids.

Identifier: GO:0046473
Synonyms: phosphatidic acid metabolism
Parent terms: is a glycerophospholipid metabolic process
Child terms with annotated genes: phosphatidic acid biosynthetic process (20)
Aspect: biological process
Evidence codes: IEA electronic annotation; ISS sequence or structural similarity

Genes annotated directly (2):
- PLA2G3 (phospholipase A2 group III): involved in, IEA; ISS
- DGKH (diacylglycerol kinase eta): involved in, IEA

Further genes annotated to more specific terms (20):
- GPAM (glycerol-3-phosphate acyltransferase, mitochondrial)
- PLD1 (phospholipase D1)
- DGKE (diacylglycerol kinase epsilon)
- DGKQ (diacylglycerol kinase theta)
- LIPH (lipase H)
- PLD2 (phospholipase D2)
- PNPLA3 (patatin like domain 3, 1-acylglycerol-3-phosphate O-acyltransferase)
- AGPAT1 (1-acylglycerol-3-phosphate O-acyltransferase 1)
- ABHD5 (abhydrolase domain containing 5, lysophosphatidic acid acyltransferase)
- DGKI (diacylglycerol kinase iota)
- DGKD (diacylglycerol kinase delta)
- LIPI (lipase I)
- DGKK (diacylglycerol kinase kappa)
- ABHD4 (abhydrolase domain containing 4, N-acyl phospholipase B)
- DGKA (diacylglycerol kinase alpha)
- DGKZ (diacylglycerol kinase zeta)
- LOC100297709 (patatin-like phospholipase domain containing 3)
- AGPAT2 (1-acylglycerol-3-phosphate O-acyltransferase 2)
- ABHD8 (abhydrolase domain containing 8)
- DGKG (diacylglycerol kinase gamma)
